Phenotype: chemical compound accumulation: decreased (tyrosol)
Species: Candida albicans SC5314
Database: Candida Genome Database phenotype annotations
Parent terms: is a chemical compound accumulation: decreased

Genes whose perturbation gives this phenotype (2):
- ARO80 (Aro80p): null, homozygous diploid, classical genetics PMID:18836025
- RIM13 (Rim13p): null, homozygous diploid, classical genetics PMID:18836025
